Organism: Xenopus tropicalis
Source: Gene Ontology annotations
Aspect: biological process
Evidence codes: IBA biological aspect of ancestor

Genes annotated directly: involved in, IBA (8):
cry2, LOC100144974, cry1, per3, XB5887600, per2, per1, cry4

GO term: entrainment of circadian clock by photoperiod
The synchronization of a circadian rhythm to photoperiod, the intermittent cycle of light (day) and dark (night).
Identifier: GO:0043153
Synonyms: photoentrainment of circadian clock
Parent terms: is a photoperiodism; is a entrainment of circadian clock
